Organism: Mus musculus
Source: miEAA, GO Annotations indirect mature

microRNAs (9):
- mmu-miR-1195
- mmu-miR-24-3p
- mmu-miR-3089-5p
- mmu-miR-340-5p
- mmu-miR-451a
- mmu-miR-665-3p
- mmu-miR-694
- mmu-miR-706
- mmu-miR-758-3p

microRNA set: modulation by host of viral genome replication (GO:0044827)
